EFTUD2
Homo sapiens, miEAA, miRTarBase mature

microRNAs (44):
hsa-miR-363-3p, hsa-miR-1233-5p, hsa-miR-4481, hsa-miR-6726-5p, hsa-miR-212-5p, hsa-miR-6838-5p, hsa-miR-6090, hsa-miR-1295b-5p, hsa-miR-6514-5p, hsa-miR-1225-3p, hsa-miR-92a-3p, hsa-miR-500b-3p, hsa-miR-504-3p, hsa-miR-4679, hsa-miR-6778-5p, hsa-miR-15b-5p, hsa-miR-3189-3p, hsa-miR-4268, hsa-miR-497-5p, hsa-miR-195-5p, hsa-miR-218-5p, hsa-miR-16-5p, hsa-miR-7111-3p, hsa-miR-4300, hsa-miR-920,
hsa-miR-4677-3p, hsa-miR-1912-3p, hsa-miR-103a-3p, hsa-miR-6769b-3p, hsa-miR-107, hsa-miR-6827-5p, hsa-miR-4745-5p, hsa-miR-193b-3p, hsa-miR-15a-5p, hsa-miR-1233-3p, hsa-miR-502-5p, hsa-miR-375-3p, hsa-miR-122-5p, hsa-miR-627-3p, hsa-miR-4723-3p, hsa-miR-424-5p, hsa-miR-5591-5p, hsa-miR-3183, hsa-miR-1-3p
